GO term: positive regulation of acute inflammatory response
Species: Bos taurus
Database: Gene Ontology annotations
Description: Any process that activates or increases the frequency, rate, or extent of an acute inflammatory response.
Identifier: GO:0002675
Synonyms: up regulation of acute inflammatory response; up-regulation of acute inflammatory response; upregulation of acute inflammatory response
Parent terms: is a regulation of acute inflammatory response; is a positive regulation of inflammatory response
Regulates: positively regulates acute inflammatory response
Child terms with annotated genes: positive regulation of acute inflammatory response to antigenic stimulus (2); positive regulation of fever generation (3)
Aspect: biological process
Evidence codes: IEA electronic annotation

Genes annotated directly (1):
- IL6 (interleukin 6): involved in, IEA

Further genes annotated to more specific terms (5):
- PARK7 (Parkinsonism associated deglycase)
- PTGS2 (prostaglandin-endoperoxide synthase 2)
- TNFRSF11A (TNF receptor superfamily member 11a)
- TNFSF11 (TNF superfamily member 11)
- ZP3 (zona pellucida glycoprotein 3)
